N-acetylglucosamine metabolic process
Escherichia coli K-12, Gene Ontology annotations

The chemical reactions and pathways involving N-acetylglucosamine. The D isomer is a common structural unit of glycoproteins in plants, bacteria and animals; it is often the terminal sugar of an oligosaccharide group of a glycoprotein.

Identifier: GO:0006044
Synonyms: N-acetylglucosamine metabolism
Parent terms: is a amino sugar metabolic process
Child terms with annotated genes: N-acetylglucosamine catabolic process (4)
Aspect: biological process
Evidence codes: IEA electronic annotation

Genes annotated directly: involved in, IEA (5):
- nagB (glucosamine-6-phosphate deaminase)
- agaI (putative deaminase AgaI)
- yieK (putative glucosamine-6-phosphate deaminase YieK)
- nagK (N-acetyl-D-glucosamine kinase)
- nagA (N-acetylglucosamine-6-phosphate deacetylase)
